Mixed connective tissue disease
Homo sapiens, Enrichr library Rare Diseases GeneRIF Gene Lists

Set type: genes associated with a disease
Resource: https://www.ncbi.nlm.nih.gov/gene/about-generif

Genes (42):
- ADAMTS13 (ADAM metallopeptidase with thrombospondin type 1 motif 13)
- ADIPOQ (adiponectin, C1Q and collagen domain containing)
- ADRB3 (adrenoceptor beta 3)
- AIRE (autoimmune regulator)
- ANXA5 (annexin A5)
- APCS (amyloid P component, serum)
- ATP5F1A (ATP synthase F1 subunit alpha)
- C4A (complement C4A (Chido/Rodgers blood group))
- C4B (complement C4B (Chido/Rodgers blood group))
- CD40LG (CD40 ligand)
- COL18A1 (collagen type XVIII alpha 1 chain)
- FGF23 (fibroblast growth factor 23)
- FLT3LG (fms related receptor tyrosine kinase 3 ligand)
- HLA-A (major histocompatibility complex, class I, A)
- HLA-B (major histocompatibility complex, class I, B)
- HLA-C (major histocompatibility complex, class I, C)
- HLA-DRB1 (major histocompatibility complex, class II, DR beta 1)
- HLA-DRB4 (major histocompatibility complex, class II, DR beta 4)
- HMOX1 (heme oxygenase 1)
- HNRNPD (heterogeneous nuclear ribonucleoprotein D)
- HSPD1 (heat shock protein family D (Hsp60) member 1)
- IL10 (interleukin 10)
- LAIR1 (leukocyte associated immunoglobulin like receptor 1)
- MFAP4 (microfibril associated protein 4)
- MICA (MHC class I polypeptide-related sequence A)
- MUC1 (mucin 1, cell surface associated)
- NFKB2 (nuclear factor kappa B subunit 2)
- PPARG (peroxisome proliferator activated receptor gamma)
- RETNLB (resistin like beta)
- SCGB1A1 (secretoglobin family 1A member 1)
- SERPINH1 (serpin family H member 1)
- SNRNP70 (small nuclear ribonucleoprotein U1 subunit 70)
- SNRPD3 (small nuclear ribonucleoprotein D3 polypeptide)
- TGFB1 (transforming growth factor beta 1)
- TNF (tumor necrosis factor)
- TNFRSF1B (TNF receptor superfamily member 1B)
- TNFSF13 (TNF superfamily member 13)
- TNFSF13B (TNF superfamily member 13b)
- TRB (T cell receptor beta locus)
- VDAC1 (voltage dependent anion channel 1)
- WWTR1 (WW domain containing transcription regulator 1)
- YAP1 (Yes1 associated transcriptional regulator)
